Organism: Drosophila melanogaster
Source: FlyEnrichr library GO Biological Process 2018
Set type: genes annotated to a Gene Ontology biological process

Genes (45):
- HSPC300 (Haematopoietic stem/progenitor cell protein 300)
- tkv (thickveins)
- slo (slowpoke)
- Fmr1 (Fragile X messenger ribonucleoprotein 1)
- kis (kismet)
- Eps-15 (Epidermal growth factor receptor pathway substrate clone 15)
- stan (starry night)
- atl (atlastin)
- Nedd4 (Nedd4)
- brat (brain tumor)
- nwk (nervous wreck)
- Fas2 (Fasciclin 2)
- hiw (highwire)
- pum (pumilio)
- veli (veli)
- Top3beta (Topoisomerase 3beta)
- futsch (futsch)
- Cip4 (Cdc42-interacting protein 4)
- Pak3 (Pak3)
- Syn1 (Syntrophin-like 1)
- TBPH (TAR DNA-binding protein-43 homolog)
- unc-104 (uncoordinated-104)
- Cdk5 (Cyclin-dependent kinase 5)
- Cals (Calsyntenin)
- Tbce (Tubulin-binding cofactor E)
- WASp (WASp)
- Rab8 (Rab8)
- cup (cup)
- Pi4KIIIalpha (Phosphatidylinositol 4-kinase III alpha)
- Nsf2 (N-ethylmaleimide-sensitive factor 2)
- Cul5 (Cullin 5)
- CASK (CASK)
- Cdc42 (Cell division cycle 42)
- Syx4 (Syntaxin 4)
- CaMKII (Calcium/calmodulin-dependent protein kinase II)
- spin (spinster)
- dysc (dyschronic)
- wit (wishful thinking)
- Kat60 (Katanin 60)
- PIP5K59B (Phosphatidylinositol 4-phosphate 5-kinase 59B)
- metro (menage a trois)
- Rac1 (Rac1)
- Cul2 (Cullin 2)
- Dad (Daughters against dpp)
- Syn2 (Syntrophin-like 2)

Set: regulation of synapse assembly (GO:0051963)
